Organism: Mus musculus (genes given as human orthologs)
Source: Harmonizome dataset MPO Gene-Phenotype Associations
Set type: phenotype
Association: gene-phenotype associations from phenotyping studies of knockout mice
Measurement: association by various assays depending on phenotype

Genes (7):
MYO6, MYO7A, PTPRQ, RDX, SLC26A4, SYNJ2, TRIOBP

Gene set: fused inner hair cell stereocilia
coalescence of the nonmotile, actin-filled specialized microvilli (stereocilia) normally arrayed on cochlear inner hair cells, often resulting in giant stereocilia (Mammalian Phenotype Ontology, MP_0004533)
Link: http://www.informatics.jax.org/searches/Phat.cgi?id=MP:0004533
